# serine-type endopeptidase activity

Organism: Mus musculus
Source: miEAA, miRPathDB GO Molecular function mature

microRNAs (1):
- mmu-miR-1905
